Organism: Mus musculus
Source: Gene Ontology annotations
Aspect: biological process
Evidence codes: IEA electronic annotation; ISO sequence orthology

Genes annotated directly (4):
- Arrb1 (arrestin, beta 1): involved in, IEA; ISO
- Grk2 (G protein-coupled receptor kinase 2): involved in, IEA; ISO
- Ift27 (intraflagellar transport 27): involved in, IEA; ISO
- Lztfl1 (leucine zipper transcription factor-like 1): involved in, IEA

GO term: negative regulation of protein localization to ciliary membrane
Any process that stops, prevents or reduces the frequency, rate or extent of protein localization to ciliary membrane.
Identifier: GO:1903568
Synonyms: down regulation of protein localisation in ciliary membrane; down regulation of protein localisation to ciliary membrane; down regulation of protein localization in ciliary membrane; down regulation of protein localization to ciliary membrane; down-regulation of protein localisation in ciliary membrane; down-regulation of protein localisation to ciliary membrane
Parent terms: is a negative regulation of protein localization to cilium; is a regulation of protein localization to ciliary membrane; is a negative regulation of protein localization to cell periphery; is a negative regulation of protein localization to membrane
Regulates: negatively regulates protein localization to ciliary membrane
